Relations of Homo sapiens KLHL38 in curated interaction databases, through Pathway Commons

KLHL38 interacts with AARSD1 (IntAct) [PMID 25036637]; ADAMTSL4 (IntAct/BioGRID) [PMID 32296183]; ADRA2C (IntAct/BioGRID) [PMID 32296183]; AGR2 (IntAct/BioGRID) [PMID 32296183]; ASB12 (IntAct/BioGRID) [PMID 32296183]; BECN1 (BioGRID) [PMID 33977871]; BLZF1 (IntAct/BioGRID) [PMID 25416956, 32296183]; CACYBP (IntAct) [PMID 25036637]; CCDC33 (BioGRID) [PMID 32296183]; CERCAM (IntAct/BioGRID) [PMID 32296183]; CFAP68 (IntAct/BioGRID) [PMID 32296183]; CFP (IntAct/BioGRID) [PMID 32296183]; CTAG1A (IntAct/BioGRID) [PMID 32296183]; CTAG1B (IntAct/BioGRID) [PMID 32296183]; CYSRT1 (IntAct/BioGRID) [PMID 32296183]; DMAC2L (IntAct/BioGRID) [PMID 32296183]; ECM1 (IntAct/BioGRID) [PMID 32296183]; ETV6 (BioGRID) [PMID 32296183]; FOXP1 (BioGRID) [PMID 32296183]; FTO (IntAct/BioGRID) [PMID 32296183]; GOLGA6A (IntAct/BioGRID) [PMID 32296183]; GPRASP3 (IntAct/BioGRID) [PMID 32296183]; GSC2 (IntAct/BioGRID) [PMID 32296183]; HDHD3 (IntAct/BioGRID) [PMID 32296183]; HSP90AA1 (IntAct/BioGRID) [PMID 22939624, 25036637].
KLHL38 interacts with HSP90AB1 (IntAct) [PMID 22939624, 25036637]; IKZF3 (IntAct/BioGRID) [PMID 32296183]; KLHL20 (BioGRID) [PMID 32296183]; KRT27 (IntAct/BioGRID) [PMID 32296183]; KRT31 (IntAct/BioGRID) [PMID 25416956, 32296183]; KRT34 (IntAct/BioGRID) [PMID 32296183]; KRT35 (IntAct/BioGRID) [PMID 32296183]; KRT38 (IntAct/BioGRID) [PMID 25416956, 32296183]; KRT39 (IntAct/BioGRID) [PMID 32296183]; KRT40 (IntAct/BioGRID) [PMID 25416956]; KRT85 (IntAct/BioGRID) [PMID 32296183]; KRTAP1-1 (IntAct/BioGRID) [PMID 32296183]; KRTAP1-3 (IntAct/BioGRID) [PMID 32296183]; KRTAP10-3 (BioGRID) [PMID 25416956]; KRTAP10-7 (IntAct/BioGRID) [PMID 25416956, 32296183]; KRTAP10-8 (IntAct/BioGRID) [PMID 25416956, 32296183]; KRTAP10-9 (IntAct/BioGRID) [PMID 25416956]; KRTAP11-1 (IntAct/BioGRID) [PMID 32296183]; KRTAP13-1 (BioGRID) [PMID 32296183]; KRTAP13-2 (IntAct/BioGRID) [PMID 32296183]; KRTAP2-3 (BioGRID) [PMID 32296183]; KRTAP2-4 (IntAct/BioGRID) [PMID 32296183]; KRTAP3-3 (IntAct/BioGRID) [PMID 32296183]; KRTAP4-11 (IntAct/BioGRID) [PMID 32296183]; KRTAP5-9 (IntAct/BioGRID) [PMID 25416956, 32296183].
KLHL38 interacts with KRTAP6-2 (IntAct/BioGRID) [PMID 32296183]; KRTAP9-2 (IntAct/BioGRID) [PMID 32296183]; KRTAP9-3 (IntAct/BioGRID) [PMID 32296183]; KRTAP9-8 (IntAct/BioGRID) [PMID 32296183]; LHX3 (IntAct/BioGRID) [PMID 32296183]; LHX4 (IntAct/BioGRID) [PMID 32296183]; MAGEA6 (IntAct/BioGRID) [PMID 25416956, 32296183]; MDFI (IntAct/BioGRID) [PMID 32296183]; MEOX2 (IntAct/BioGRID) [PMID 25416956]; MGAT5B (BioGRID) [PMID 25416956]; MKRN3 (IntAct/BioGRID) [PMID 32296183]; MLF1 (IntAct) [PMID 25036637]; MLF2 (IntAct) [PMID 25036637]; MORN3 (IntAct/BioGRID) [PMID 32296183]; NBPF19 (BioGRID) [PMID 32296183]; NOTCH2NLA (IntAct/BioGRID) [PMID 25416956, 32296183]; NOTCH2NLC (IntAct) [PMID 32296183]; NRAS (BioGRID) [PMID 30639242]; NUDC (IntAct) [PMID 25036637]; NUDCD3 (IntAct) [PMID 25036637]; OIP5 (IntAct/BioGRID) [PMID 32296183]; PAX5 (IntAct/BioGRID) [PMID 32296183]; PBX4 (IntAct/BioGRID) [PMID 32296183]; PFDN5 (IntAct/BioGRID) [PMID 32296183]; PLSCR4 (IntAct/BioGRID) [PMID 32296183].
KLHL38 interacts with POF1B (IntAct/BioGRID) [PMID 32296183]; POU2AF1 (IntAct/BioGRID) [PMID 32296183]; PTGES3L-AARSD1 (IntAct) [PMID 25036637]; RGS20 (IntAct/BioGRID) [PMID 25416956]; RSPO4 (IntAct/BioGRID) [PMID 32296183]; SGTA (IntAct) [PMID 25036637]; SLC15A2 (IntAct/BioGRID) [PMID 32296183]; SPRY4 (IntAct/BioGRID) [PMID 32296183]; STIP1 (IntAct) [PMID 25036637]; STUB1 (IntAct) [PMID 25036637]; SUGT1 (IntAct) [PMID 25036637]; TACC3 (IntAct/BioGRID) [PMID 32296183]; TADA2A (IntAct/BioGRID) [PMID 25416956]; TCF4 (IntAct/BioGRID) [PMID 32296183]; TEKT1 (IntAct/BioGRID) [PMID 32296183]; TEKT5 (IntAct/BioGRID) [PMID 25416956]; TENT5B (IntAct/BioGRID) [PMID 32296183]; TEPSIN (IntAct/BioGRID) [PMID 32296183]; TIMM10B (IntAct/BioGRID) [PMID 32296183]; TRAF1 (IntAct/BioGRID) [PMID 25416956]; TRIB3 (IntAct/BioGRID) [PMID 32296183]; TRIM42 (IntAct/BioGRID) [PMID 25416956, 32296183]; TRIM54 (IntAct/BioGRID) [PMID 25416956, 32296183]; TRIM69 (IntAct/BioGRID) [PMID 32296183]; TXNDC11 (IntAct/BioGRID) [PMID 32296183].
KLHL38 interacts with UBE3A (IntAct/BioGRID) [PMID 25416956]; USHBP1 (IntAct/BioGRID) [PMID 25416956, 32296183]; WFDC5 (IntAct/BioGRID) [PMID 32296183]; WWOX (IntAct/BioGRID) [PMID 32296183]; YPEL3 (BioGRID) [PMID 32296183]; ZNF341 (IntAct/BioGRID) [PMID 25416956]; ZNF521 (BioGRID) [PMID 32296183].
KLHL38 is in a complex with CUL3 (IntAct) [PMID 14681455, 24959344, 29249570, 33977871, 35580799]; RBX1 (IntAct) [PMID 14681455, 24959344, 29249570, 33977871, 35580799].